Organism: Homo sapiens
Source: miEAA, GO Annotations indirect mature

microRNAs (1):
hsa-miR-335-5p

microRNA set: positive regulation of eosinophil migration (GO:2000418)
